GO term: regulation of bone development
Species: Xenopus tropicalis
Database: Gene Ontology annotations
Description: Any process that modulates the frequency, rate or extent of bone development.
Identifier: GO:1903010
Parent terms: is a regulation of multicellular organismal development
Regulates: regulates bone development
Child terms with annotated genes: negative regulation of bone development (1)
Aspect: biological process
Evidence codes: IEA electronic annotation

Genes annotated directly (1):
- kat2b (K(lysine) acetyltransferase 2B): acts upstream of or within, IEA

Further genes annotated to more specific terms (1):
- bglap (bone gamma-carboxyglutamate protein)
